Phenotype: Right unilambdoid synostosis
Species: Homo sapiens
Database: Human Phenotype Ontology gene annotations
Description: Premature synostosis of only the right lambdoid suture.
Identifier: HP:0011322
Parent terms: is a Unilambdoid synostosis

Genes with this phenotype in their diseases (1):
- ZIC1 (Zic family zinc finger 1): craniosynostosis 6 (OMIM:616602, 1/9)
